schizophrenia 19
Rattus norvegicus, Alliance of Genome Resources disease annotations

A schizophrenia that has material basis in heterozygous mutation in the RBM12 gene on chromosome 20q11.

Identifier: DOID:0080281
Synonyms: RBM12-RELATED CONDITION; schizophrenia 19 with or without an affective disorder; SCZD19
Parent terms: is a schizophrenia
Evidence codes: IEA electronic annotation

Associated genes (1):
- Rbm12 (RNA binding motif protein 12): implicated via orthology, IEA based on RBM12 (Hsa)
